ZNF805 (zinc finger protein 805)
Homo sapiens, ChEA3 tissue library, brain

Content: genes co-expressed with the factor in samples of this tissue

Co-expressed genes (300):
RP11-332E19.1, MTND4LP1, TMEM161BP1, PRAMEF6, RP11-196D18.2, USP34, PRR25, RP11-124G5.2, RP11-646I19.1, PPIAP20, ADAM5, AF146191.1, RARRES2P4, LAPTM4BP2, KLKB1, CALU, SLC18B1, ZFY, BNC2, TUT7, VPS35, ERBB4, RP11-585F1.6, RP11-15E1.6, SPINK4,
PLCG2, TTTY25P, CNN2P2, CALD1, RLIM, TSPY1, AKAP6, RP11-424E7.6, ARAFP2, CH17-78J1.1, RP11-216M21.8, UBE2MP1, RP11-335L23.2, RP11-445P19.2, TRIM60P16, RP11-104D21.1, GS1-388B5.2, RPL26P34, USP41P, RNF152, BIRC6, AP000620.1, RP3-407E4.3, MEX3C, TAOK1,
RP11-12D5.5, ZNF460, C10orf88, KRT18P66, OPA1, CPD, BLTP1, UGT1A6, RP11-508N22.9, GPR31, C11orf40, BTG1P1, EXOSC3P2, LL22NC03-22A12.12, RP11-386G11.11, SALL2, MIB1, KIF5B, WDFY3, MFAP3, RC3H2, CSRNP3, AC009950.1, PPIAP7, RPL26P35,
RP4-717I23.2, WDR47, FAT3, HMGB1P30, IL18RAP, SACS, TAB2, TMEM202, RAB21, CR848007.5, TULP4, RP11-285M22.2, NSD3, NRSN1, RP11-292K15.2, DDX4, RBM15, RP11-463D19.2, KRT8P47, NENFP2, ZKSCAN8P2, SRMP1, SLC29A4P1, IGLV2-23, DNAH7,
AC007395.4, HSPD1P18, MED13, ATP2C1, RP11-697H10.1, RP11-335G20.7, UHRF2P1, AC013262.1, DDX6, RP11-232D9.1, SMG1P5, RP11-530A18.1, KRT8P46, EIF4B, ANOS1, LPP, RP11-1378G18.1, KLHL24, BEND3P3, SCAF8, NCKAP1, DCAF4L2, SDHDP6, CMA1, HECTD2,
HECTD1, LINC02914, DST, FNBP1L, ALMS1, CANX, ZBTB37, RP11-928F19.3, RIC1, HAPSTR1, H2AC8, ZDBF2, TRIP12, RASGRF2, SLK, H2BC6, RPS27P16, ZSCAN21, RP11-399N22.3, SUCO, RIMBP3, CCNG1, MTCO2P27, ZMYM2, RP11-119H12.4,
GFPT1, METTL15P1, LIN7C, RRM2B, H2BC5, HIPK3, BRAF, ROCK1, CCNB3, DCAF16, PTAR1, RP1-154J13.2, AKT3, LRP6, ANKRD61, AFF4, ARHGAP5, SNX30, USP9X, GPBAR1, VPS13A, PANK3, MTATP6P27, VPS13C, SESN3,
RP11-275F13.3, PPP4R2, OR52N2, HERC1, RIMBP3C, DIS3, TTN, OSBPL8, TANC2, CTD-2089O24.2, ZNF91, ANKRD50, ATP5PFP1, NBAS, CEP170, RP11-146B14.1, HOOK3, ZXDB, MIER3, ZFAT, RPF2P2, MACF1, UBR3, CDH6, RP11-331H13.1,
TEAD1, TPST2, PTBP3, RP11-409K20.7, NPY1R, IVNS1ABP, FAM13C, RBM22P3, EEA1, DPP8, SHROOM2, OR1L1, CLIC5, PSG9, RLIMP1, LZTFL1, RNF38, CEP192, ADGRV1, PLLP, CTNNB1, PIK3C2A, ZNF483, ARHGEF6, PLAA,
CHCHD4P5, H2BC7, GSTA9P, GTF2A1, PPEF2, EPHA3, RABGAP1L, TPTE2, ERBIN, H2BC8, NBEA, TM9SF3, IL36A, ZNF292, PJA2, H2AC6, RLF, C2orf69P4, RP11-598D12.1, ADH5P3, IGLVI-70, RP11-316M21.9, BMP6P1, RBM20, MYO9A,
WAPL, DAB2, DNM1P47, NRIP1, HKDC1, FASTKD4, STARD4, RASA1, PCM1, PREX2, NF1, INHCAP, PDK3, RHEBL1, ZNF81, CEACAM7, ATM, LIFR, PCNAP1, FAM169A, TEFM, CFL1P2, NUP43, WDR74, GUCY1A2,
PPP1R26P4, ZBTB41, AMBRA1, CES3, SMG1P1, H2BC4, TP53BP1, CLCN3, PIKFYVE, ADGRL3, SLC8A1, BTAF1, DGKI, RPN1, ORC4, OR2C1, PCDHAC1, BMP2, RP11-563H6.1, C1orf74, KLHL9, XPO1, RP11-272L13.4, H4C6, LRP1B
